Prdm1 (PR domain containing 1, with ZNF domain) (part 3 of 3)
Mus musculus, UniBind robust binding sites

Method: ChIP-seq peaks with a well-placed motif match, within 1000 bases of a transcription start site; from most of the collection's experiments

Genes with a site, most supported first, continued:
Gm16741, Flnb, Abhd6, Cfap20dc, 4930455B14Rik, Ptprg, Atxn7, Rarb, Gm48162, Gm6773, Rpl15, Nkiras1, Rtraf, Saysd1, Nudt13, Ppp3cb, 1810062O18Rik, Sec24c, ENSMUSG00000114875, Samd8, Polr3a, Hesx1, Il17rd, Gm48005, Selenok,
Nisch, Dph3, Oxnad1, Ncoa4, Gm48914, Wdfy4, Ccser2, Prxl2a, Gm49364, Gm15765, Styx, Fermt2, Mapk1ip1l, ENSMUSG00000114977, Lgals3, Ttc5, Gm49342, Pnp, Ndrg2, Traj6, ENSMUSG00000105501, Mrpl52, Mmp14, Ajuba, ENSMUSG00000040840,
Acin1, Slc22a17, Efs, Cmtm5, Thtpa, Pck2, Tgm1, Sdr39u1, Ift88, Lats2, Gm49361, Fgf9, Rcbtb1, ENSMUSG00000090881, Phf11b, Phf11d, Shisa2, Nup58, Gm47810, Sgcg, Gm37820, Serpine3, Mtmr9, Pinx1, Extl3,
Zfp395, Nuggc, Adra1a, Nefm, ENSMUSG00000114446, Egr3, Ccar2, 9930012K11Rik, Slc39a14, Lgi3, Nudt18, Fndc3a, Rcbtb2, Gm49131, Esd, Gm48969, Epsti1, Tnfsf11, Dgkh, Rgcc, Mtrf1, Gm49542, Gm32815, Gm18148, Pibf1,
Dis3, Gm49218, Klf12, Tbc1d4, ENSMUSG00000088971, ENSMUSG00000114980, Slain1, ENSMUSG00000093192, Gm4775, Slitrk5, Tgds, Sox21, Sox21os1, ENSMUSG00000077661, Tm9sf2, ENSMUSG00000085615, Zic5, Pcca, Nup155, Lmbrd2, Skp2, Capsl, Gm10389, C1qtnf3, Npr3,
Gm5144, Pdzd2, Cdh10, ENSMUSG00000084873, ENSMUSG00000095678, Myo10, Cpq, Rida, Pop1, Stk3, Osr2, Vps13b, ENSMUSG00000115829, Rnf19a, Gm10384, Ubr5, Gm49312, Gm35167, Klf10, Gm16291, Emc2, Gm10373, Sybu, Trps1, Mir1907,
Eif3h, Med30, Ext1, Mtbp, Mrpl13, Gm7595, Zhx2, Sack1a, Fbxo32, Klhl38, Fam91a1, Trib1, Gm7708, ENSMUSG00000093849, ENSMUSG00000097493, ENSMUSG00000115862, Tmem71, Zfat, Ago2, Gpr20, Ptp4a3, Gm28502, Ly6g, Pycr3, Eppk1,
Exosc4, Hgh1, Hsf1, Bop1, Fbxl6, Slc52a2, Tonsl, Foxh1, Commd5, Gm35933, Apol10b, Ncf4, Tst, Mpst, ENSMUSG00000115854, Gm36738, Micall1, Pick1, Gm49486, Mir1943, Tmem184b, Kcnj4, Pdgfb, Syngr1, Mief1,
Rps19bp1, Grap2, Ep300, ENSMUSG00000080527, ENSMUSG00000103520, Tef, Srebf2, Tcf20, Poldip3, Rnu12, ENSMUSG00000075511, Scube1, ENSMUSG00000116409, Arhgap8, Gm20556, Wnt7b, AU022754, Gm22818, Tafa5, Ttll8, Mapk11, Mapk8ip2, Arsa, C230037L18Rik, Alg10,
Mir7648, Gm18685, Twf1, Scaf11, Slc38a1, Vdr, Rnd1, Fkbp11, Dhh, Tuba1a, Gm49450, Tuba1c, Kcnh3, Mcrs1, 1700120C14Rik, Bcdin3d, Gm17349, ENSMUSG00000116250, Acvr1b, Rarg, Aaas, Gm36246, Sp1, Calcoco1, Hnrnpa1,
Zfp385a, Pde1b, Zfp263, Glis2, Gm15859, Ubald1, Smim22, ENSMUSG00000087168, Carhsp1, ENSMUSG00000068674, Tekt5, Prm1, Gm15897, Mpv17l, Pdxdc1, Cep20, Clxn, Ppm1f, P2rx6, Lrrc74b, Gm6048, Scarf2, ENSMUSG00000116777, Ranbp1, Trmt2a,
Comt, Txnrd2, Iglv1, Polr2h, Vps8, 9230117E06Rik, Rfc4, ENSMUSG00000116733, Rtp4, Ncbp2, Ncbp2as2, Heg1, Gm15657, Itgb5, Ccdc14, Gm49706, ENSMUSG00000095160, Sema5b, Parp9, Dtx3l, Gm10092, Cox17, ENSMUSG00000095464, Pla1a, Timmdc1,
Plcxd2, ENSMUSG00000087066, Cd47, ENSMUSG00000022639, Cblb, Cep97, Pcnp, Tfg, Tomm70a, Tbc1d23, Cmss1, Pros1, Vgll3, ENSMUSG00000092599, Cxadr, Mir155hg, ENSMUSG00000088249, Hemk2, Ltn1, ENSMUSG00000055972, Gm49727, Il10rb, Ifngr2, Dnajc28, Itsn1,
Cbr3, Gm49641, Erg, Brwd1, Hmgn1, Sh3bgr, Bace2, Prdm15, ENSMUSG00000023795, ENSMUSG00000116941, ENSMUSG00000116691, Synj2, Tulp4, Dynlt1f, Tagap, Mpc1, Sft2d1, 4930506C21Rik, Gm49987, 6530411M01Rik, Gm16050, Smok4a, Vmn2r-ps123, Ppp2r1a, Gm49761,
Gm50433, Zfp994, Gm7072, Zfp944, Zfp758, Mmp25, Paqr4, Srrm2, Gm49911, Atp6v0c, Rnps1, D330041H03Rik, Meiob, Hagh, Fahd1, Mapk8ip3, Telo2, Uqcc4, Sox8, Cerox1, Mcrip2, Axin1, Dusp1, Lemd2, Rps10,
ENSMUSG00000087387, Gm49804, Clps, Gm26885, Gm36199, Tbc1d22b, Gm28052, Glo1, Abcg1, Gm50102, Ndufv3, Hnrnpm, ENSMUSG00000092571, Rps18, Vps52, H2-K2, Mir219a-1, Gm26940, Mir219c, Rxrb, H2-DMb2, H2-Ab1, H2-Eb1, ENSMUSG00000092415, Ppt2,
Gm20460, Atf6b, Mir6972, Zbtb12, ENSMUSG00000096022, Ddx39b, Gm22589, Gm18734, H2-Q7, 2310061I04Rik, Gm16279, Prr3, ENSMUSG00000084750, Mog, Gm19807, Ubd, Or2i1, Cd2ap, Runx2, Supt3, Spats1, Slc35b2, Slc29a1, Rsph9, Polr1c,
Yipf3, Lrrc73, Abcc10, Rpl7l1, Tfeb, Mocs1, Gm20540, Rftn1, Satb1, Gm5094, Gm6919, Ckb-ps1, Zfp119a, Zfp959, Zfp119b, Sema6b, Tnfaip8l1, Ptprs, Micos13, Clpp, Gpr108, Twsg1, Ddx11, 2410021H03Rik, Gm20703,
Gm9320, Gm49902, Wdr43, ENSMUSG00000117637, Gm22858, Slc30a6, Nlrc4, Sos1, Cdkl4, Rpl21-ps7, Eml4, Cox7a2l, Zfp36l2, Ppm1b, 1110020A21Rik, Six2, Srbd1, Epcam, Kcnk12, Msh6, Gm26612, Mettl4, 2700099C18Rik, Crem, Gm7400,
Mtpap, Arhgap12, Epc1, ENSMUSG00000117556, Gm18763, Greb1l, Mib1, Rbbp8, Gm50069, Lama3, Impact, Garem1, Mapre2, ENSMUSG00000086287, Mocos, Pik3c3, Slc25a46, ENSMUSG00000092124, Gm49966, Bin1, Wdr36, Fam53c, Prob1, ENSMUSG00000091842, Ube2d2a,
ENSMUSG00000118358, Pura, Cystm1, Ndufa2, Ik, Hars1, Hars2, Pcdhb1, Pcdhga5, Pcdhgb6, Gm26672, Gm38182, Nr3c1, Rbm27, Gm4013, Tcerg1, Ythdc2, Ticam2, Cdo1, Gm22791, Csnk1g3, Gm50366, ENSMUSG00000118153, Prrc1, Slc12a2,
Isoc1, Rbm22, Mir7220, Pde6a, Arhgef37, Fbxo38, Spink10, 2700046A07Rik, Atp8b1, Gm50228, Ldlrad4, Tcf4, Myo5b, Gm23301, Pstpip2, Zfp236, Gm10524, Zfp516, Zfp407, Socs6, Gm45871, Mrpl21, Ighmbp2, Cabp2, Tmem134,
Pold4, Gm50382, ENSMUSG00000117807, Sart1, Rnaseh2c, Malat1, ENSMUSG00000098974, Dpf2, Gm42067, Znhit2, Naaladl1, Gm50198, Mir6989, Rps6ka4, Ccdc88b, Macrod1, Gm54798, Otub1, Spindoc, ENSMUSG00000099923, Wdr74, Stx5a, Tex54, Nxf1, Tmem179b,
Lbhd1, Gm49403, Snora57, 1810009A15Rik, Mir5136, Gm49416, Eef1g, Asrgl1, ENSMUSG00000024658, Rab3il1, Prpf19, Ms4a4b, Patl1, Cntf, Lpxn, Tle4, Psat1, ENSMUSG00000057990, Foxb2, Prune2, Carnmt1, Zfand5, ENSMUSG00000117979, Rfx3, ENSMUSG00000117964,
Ermp1, ENSMUSG00000058816, Gm29946, Rnls, Ifit2, Fgfbp3, Gm38345, Mir8091, Gm46644, Pi4k2a, Slc25a28, Chuk, Cwf19l1, Scd2, Lbx1, Gm29594, Kcnip2, Pitx3, Gm24610, Sufu, Trim8, Wbp1l, Mir8090, Gsto1, Mxi1,
ENSMUSG00000097636, Eno4, Vax1, Kcnk18, 2700089I24Rik, Eif3a, Sfxn4, Csf2ra, Nmt2, Acbd7, Fam107b, Sephs1, Proser2, Taf3, Atp5f1c, Kin, Gm13293, Pfkfb3, Rbm17, Ankrd16, Fbh1, ENSMUSG00000103542, Mindy3, Trdmt1, Arl5b,
Nsun6, Nebl, Gm13330, Skida1, ENSMUSG00000086340, Mir7655, ENSMUSG00000081619, Bmi1, Msrb2, Abi1, Yme1l1, Mastl, Zmynd19, Gm24875, Ndor1, Tmem203, Traf2, Rabl6, Tmem141, Bmyc, Ubac1, Nacc2, Dnlz, ENSMUSG00000086779, Gm25541,
Gm13421, Rxra, Gbgt1, Gtf3c5, Gfi1b, Tsc1, Ntng2, 6530402F18Rik, Gpr107, D330023K18Rik, Prrc2b, Ciz1, Ptges2, St6galnac4, Angptl2, ENSMUSG00000085463, ENSMUSG00000084908, B3galt9, Phf19, Gm13448, Dab2ip, Or1j11, Rc3h2, Nr6a1, Gm18791,
Epc2, Stam2, ENSMUSG00000084938, 4930555B11Rik, Gm13565, Gm13590, Cobll1, ENSMUSG00000086881, Csrnp3, Galnt3, Scn9a, Stk39, Fastkd1, Gm13625, Sp5, Dync1i2, Itga6, 8430437L04Rik, Sp3, Sp3os, Ift70a1, Ccdc141, Gm14463, Cerkl, Dnajc10,
Gm13686, Itgav, Fam171b, Zswim2, Ctnnd1, Zdhhc5, Clp1, Smtnl1, ENSMUSG00000111295, Or4c35, Fnbp4, Psmc3, Gm13778, Nr1h3, Ckap5, F2, ENSMUSG00000085261, Tspan18, Lrrc4c, Elf5, Cat, Nat10, ENSMUSG00000083856, Rcn1, Pax6,
Lin7c, Dph6, Cdin1, Gm13977, Meis2, Gm13982, Srp14, Bmf, Bub1b, Inafm2, Rpusd2, Rad51, Tyro3, Stard9, Cdan1, Pdia3, Catsper2, Gm14018, Ctxn2, Secisbp2l, Blvra, Nphp1, Mtln, Bub1, Zc3h8,
Chchd5, Vps16, Pced1a, Itpa, Slc4a11, ENSMUSG00000089662, Ap5s1, Pcna, ENSMUSG00000087377, Crls1, Gm14104, Mkks, Slx4ip, Gm56450, Tasp1, Bfsp1, Gm5535, Polr3f, Dzank1, 3300002I08Rik, Entpd6, Psmf1, Fam110a, Csnk2a1, Tbc1d20,
Rem1, H13, Id1, Bcl2l1, Pdrg1, Asxl1, 2500004C02Rik, Nol4l, Dynlrb1, Pigu, Mir695, Edem2, Mmp24, Eif6, Gm16098, Rbl1, ENSMUSG00000081740, Blcap, Actr5, Ptprt, 9430021M05Rik, Sgk2, Pkig, Stk4, Dnttip1,
Wfdc3, Ube2c, ENSMUSG00000086453, 1700025C18Rik, Elmo2, Trp53rka, Ddx27, Zfp64, AY702102, ENSMUSG00000083793, Mims2, Rae1, Vapb, Gm14371, Gnas, Rps21, Mir3091, Slco4a1, Mrgbp, Arfgap1, Ppdpf, Rtel1, Zbtb46, Hnf4g, Pkia,
Hey1, Pag1, Fabp5, Ythdf3, ENSMUSG00000089149, ENSMUSG00000048106, Gyg1, Tnfsf10, Tnik, Skil, Zmat3, Pik3ca, Ndufb5, Mrpl47, Ccdc39, Sox2, Acad9, Anxa5, 1810062G17Rik, Mir7009, Smim43, Gm42923, Gm12564, 4930594O21Rik, Fat4,
Gm37209, Gm5103, Gm37170, Gm20402, Gm30292, ENSMUSG00000036381, Mbnl1, B430305J03Rik, ENSMUSG00000103905, ENSMUSG00000093503, Il12a, Gm37193, ENSMUSG00000102595, Tlr2, Trim2, ENSMUSG00000074513, Glt28d2, Gm37240, ENSMUSG00000106508, Rps3a1, Gm37933, Etv3l, Mrpl24, Hapln2, 1700113A16Rik,
Mir3093, Ubqln4, Lamtor2, Msto1, Hcn3, Mtx1, Gm15417, Hax1, Gm19710, Gatad2b, ENSMUSG00000105350, S100a11, Tdrkh, ENSMUSG00000097515, Gm42463, Riiad1, Pogz, Selenbp1, Zfp687, Vps72, Gabpb2, Gm16740, Ctss, Mcl1, Tars2,
Mrps21, C920021L13Rik, Ca14, H2ac21, Gphr, Gja5, Gm43073, Chd1l, Gm43075, Fmo5, Pde4dip, Sec22b, Gm15999, Gdap2, Wdr3, Tent5c, ENSMUSG00000053957, ENSMUSG00000106227, ENSMUSG00000083546, Dennd2c, Hipk1, Wnt2b, Inka2, Gm43329, Rap1a,
Lamtor5, Slc6a17, ENSMUSG00000089664, Gnai3, Sort1, Ntng1, Gm43568, Usp53, Snora24, ENSMUSG00000104960, Gm43006, Alpk1, Sec24b, Col25a1, Ostc, Rpl34, Gm42997, Arhgef38, Cenpe, Gm43402, Ppp3ca, Dapp1, Stpg2, Gbp5, Kyat3,
Lmo4, Hs2st1, Sh3glb1, Mcoln2, Gm10636, Ssx2ip, Spata1, Gng5, ENSMUSG00000048652, Prkacb, Adgrl4, ENSMUSG00000105698, Msh4, Gm43400, Acadm, AI606473, Lhx8, Srsf11, 2210414B05Rik, Asph, ENSMUSG00000092724, Plekhf2, Otud6b, Rmdn1, Wwp1,
Ccnc, Pnisr, ENSMUSG00000083376, Klhl32, Manea, ENSMUSG00000083872, ENSMUSG00000087049, Rragd, Ube2j1, 4933421O10Rik, Mob3b, Tzmp1, Topors, ENSMUSG00000095871, Bag1, Chmp5, Gm26049, Dcaf12, Stoml2, Rusc2, Tpm2, Hint2, ENSMUSG00000102880, Frmpd1, Hemgn,
Coro2a, Galnt12, Alg2, Sec61b, ENSMUSG00000098518, Smc2, Smc2os, Nipsnap3b, Slc44a1, ENSMUSG00000087077, Txn1, Lpar1, Zkscan16, Ugcg, Inip, Snx30, Mup6, Slc31a1, Fkbp15, Prpf4, Cdc26, Rnf183, Rgs3, Gm11209, Zfp618,
ENSMUSG00000084718, Haus6, Ifna2, Gm13273, Gm13286, ENSMUSG00000086074, Ifna11, Ifna4, Mtap, Cdkn2a, Elavl2, Caap1, ENSMUSG00000086251, Tm2d1, ENSMUSG00000088548, L1td1, Dock7, Ube2uos, Cachd1, Gm24468, Jak1, Gm12798, ENSMUSG00000082264, Mier1, Dnai4,
Plpp3, Pcsk9, Dhcr24, Cimap2, Lrrc42, Ift25, Scp2, Rab3b, Ttc39aos1, Spata6, Efcab14, Atpaf1, Mob3c, Lurap1, Prdx1, Ccdc163, Mmachc, Tesk2, Mutyh, Toe1, ENSMUSG00000086417, Ptch2, Tmem53, Armh1, Ptprf,
Med8, Szt2, Ebna1bp2, Cfap57, Or13p8, Ccdc30, Gm8439, Nfyc, Zmpste24, Cap1, Mfsd2a, ENSMUSG00000086443, Ndufs5, Cdca8, Airim, Gm32371, Mrps15, Eva1b, Map7d1, Ago3, Clspn, Zmym6, Phc2, Ak2, Nhsl3,
Tssk3, Fam229a, Srsf4, Epb41, ENSMUSG00000083368, Fam76a, Fgr, Pigv, Arid1a, Rps6ka1, Extl1, Pafah2, Rsrp1, Syf2, Ncmap, Grhl3, Ifnlr1, Gale, Hnrnpr, Kdm1a, ENSMUSG00000101493, Gm13010, Rap1gap, Rap1gapos, ENSMUSG00000085823,
Mul1, Iffo2, ENSMUSG00000086159, Sdhb, Crocc, Necap2, ENSMUSG00000097620, Gm13055, Spen, ENSMUSG00000028590, Aadacl3, Gm13231, Gm15951, Draxin, Gm23318, Cenps, Kif1b, Slc25a33, ENSMUSG00000084807, Gpr157, Espn, Hes3, Tprg1l, Tnfrsf14, Gm55744,
Nadk, Aurkaip1, Gm16008, Ttll10, Gm13648, Pex1, Rbm48, ENSMUSG00000092698, Fzd1, Rundc3b, Gm5106, Dmtf1, Speer1c, Cacna2d1, ENSMUSG00000096936, Hgf, A630072M18Rik, Gm42660, Gsap, ENSMUSG00000073152, A930003O13Rik, Gm42951, Hycc1, Asic3, Smarcd3,
Kmt2c, Paxip1, Cnpy1, Rnf32, Slc5a6, Atraid, Maea, Tmem129, Tacc3, Nsd2, Nelfa, Rnf4, Sh3bp2, Msantd1, Ablim2, Tbc1d14, Man2b2, Stx18, Otop1, Gm42528, Bst1, Lcorl, ENSMUSG00000105459, Slit2, Sel1l3,
Rbpj, ENSMUSG00000118495, Gm42727, Rhoh, Gm43323, ENSMUSG00000107125, Gm43343, Slc30a9, ENSMUSG00000087250, Usp46, Snora26, Dancr, Gm43416, Lnx1, ENSMUSG00000085657, Gm6116, Kdr, Hopx, ENSMUSG00000087541, Uba6, Utp3, Grsf1, Cox18, Gm9958, Ankrd17,
G3bp2, ENSMUSG00000060183, Gm2673, Scarb2, Sowahb, Cxcl13, Fras1, Anxa3, Hnrnpd, Tmem150c, Plac8, Arhgap24, ENSMUSG00000106438, Btbd8, Mtf2, Golga3, ENSMUSG00000086247, Ankle2, ENSMUSG00000104970, Pgam5, Pole, Pxmp2, Lrcol1, Ddx51, Noc4l,
Mn1, Tfip11, Mir7230, Coro1c, Ssh1, Gltp, 4930519G04Rik, Rnf10, Triap1, Gatc, Cox6a1, ENSMUSG00000107288, ENSMUSG00000086849, Bicdl1, Rfc5, ENSMUSG00000086075, ENSMUSG00000107063, Slc8b1, Gm42917, Gm42866, P2rx4, Rnf34, Setd1b, Mlxip, Gm15747,
Diablo, Vps37b, ENSMUSG00000106261, Abcb9, Sbno1, Ccdc92, Zfp664, Gm42495, Sumf2, Chchd2, Tyw1, 4930563F08Rik, Clip2, Gm42884, Limk1, ENSMUSG00000107322, Gm50473, Cldn4, Wbscr25, Bud23, Dnajc30, Nsun5, Por, Hspb1, Ywhag,
Polr2j, Lrwd1, Alkbh4, Cux1, Slc12a9, Gm43012, ENSMUSG00000084469, Zfp157, ENSMUSG00000104668, Mad1l1, Mir7038, Papolb, Fbxl18, ENSMUSG00000097287, Ccz1, ENSMUSG00000093856, Arpc1a, Cdk8, Mtif3, Pomp, Slc46a3, Gm15409, ENSMUSG00000108207, Gm42791, 5930430L01Rik,
Alox5ap, Hsph1, 4930500F04Rik, ENSMUSG00000107082, Fry, Brca2, Pds5b, Gm43196, Gng11, Gm44094, Tmem106b, Samtor, Smim30, 1110019D14Rik, Tes, St7, Gm42852, ENSMUSG00000098570, ENSMUSG00000098791, Ptprz1, Fezf1, LOC118567373, Ccdc136, ENSMUSG00000092956, Irf5,
Smkr-ps, Tmem209, Exoc4, Lrguk, Agbl3, ENSMUSG00000106836, Parp12, 4930599N23Rik, Gm44284, Gm25283, Pdia4, Zfp775, Gimap9, Gimap6, Gimap5, Aoc1, Fam221a, 5730596B20Rik, Hoxa3, Gm28308, Mir196b, Kbtbd2, ENSMUSG00000108080, Lancl2, Vopp1,
Gprin3, Ndnf, Il23r, Igkv2-137, Igkv2-112, ENSMUSG00000076530, Igkv12-44, Igkv6-32, ENSMUSG00000105646, Gm23485, Usp39, Vamp5, Dnah6, ENSMUSG00000107440, Suclg1, Hk2, Gm45145, Loxl3, Dok1, ENSMUSG00000079511, Ccdc142, Mogs, Ino80b, Tet3, Dguok,
Tex261, Paip2b, Spr, Cct7, Pradc1, Tprkb, Nat8f1, Gm7545, ENSMUSG00000072940, Snrpg, 1600020E01Rik, Aplf, E230015B07Rik, Hmces, Gm26636, Rab7, Ruvbl1, Kbtbd12, Tpra1, Gm43903, Chchd6, Iqsec1, ENSMUSG00000097693, 1810044D09Rik, Gm45218,
ENSMUSG00000108574, Nr2c2, Suclg2, ENSMUSG00000108172, Itpr1, Grm7, Brpf1, Gm43935, Rpusd3, Brk1, Tsen2, Tmem40, Rassf4, Zfp248, Dcp1b, Wnt5b, B4galnt3, Bid, Phc1, Nanog, Foxj2, Gm26826, Necap1, Clec4d, Gm44823,
Tpi1, Cdca3, Usp5, Gpr162, Lag3, Mlf2, Cops7a, Pianp, Zfp384, Mrpl51, Ncapd2, Plekhg6, Ndufa9, Gm4968, Parp11, Klrb1b, Gm44511, Cd69, Ybx3, Emp1, ENSMUSG00000089263, Ube2q2l, Plbd1, ENSMUSG00000107850, Wbp11,
BC049715, Rerg, Eps8, Plekha5, C2cd5, Etfrf1, Dnai7, ENSMUSG00000085414, Stk38l, Ppfibp1, Ccdc91, ENSMUSG00000072660, Amn1, Bicd1, Mir290a, Mir291a, Mir291b, Mir292, Mir292b, Mir290b, Cnot3, ENSMUSG00000085039, Syt5, Zfp628, Sbk2,
Zfp524, Fiz1, Gm44973, Zfp865, Epn1, Zfp954, Clcn4, Mir5620, Zscan18, ENSMUSG00000109594, Zfp128, Zbtb45, Trim28, Nop53, ENSMUSG00000093249, Napa, Dhx34, Bbc3, Sae1, Zc3h4, Arhgap35, Mir3100, Qpctl, Snrpd2, ENSMUSG00000097266,
Ckm, Zfp296, Nectin2, Gm44651, Gm4598, Zfp526, Dedd2, Cic, Bckdha, Exosc5, Ccdc97, Blvrb, Zfp59, Zfp850, Zfp36, Gm44710, Gmfg, Ifnl2, Lgals7, Actn4, Catsperg1, Spint2, Gm44954, Zfp27, Mir7668,
Gm26920, Zfp566, Zfp260, Zfp146, Gm5113, 1700020L13Rik, Wdr62, Nphs1os, Hspb6, Proser3, Mir9769, Haus5, Gm21982, Tmem147, Tmem147os, Ffar2, Lsr, Fam187b, Fxyd7, ENSMUSG00000102002, Garre1, ENSMUSG00000086184, ENSMUSG00000093153, Dpy19l3, Gm44883,
Gm33989, AW146154, Gm20449, 2610021A01Rik, Zfp977, Zfp175, Gm44818, Zfp719, Klk8, 2310002F09Rik, Klk1b26, Klk1, Spib, Napsa, Vrk3, Zfp473, Irf3, Bcl2l12, Snrnp70, Kcna7, Grwd1, ENSMUSG00000110020, Ush1c, Tsg101, Gas2,
Nipa1, Herc2, Gm34121, Entrep2, Selenos, Gm45081, Chsy1, Adamts17, Gm44668, ENSMUSG00000109329, Nr2f2, Mctp2, Chd2, Mrps11, Mrpl46, Isg20, Gm37608, ENSMUSG00000108616, Zfp710, Crtc3, Gm44649, Sec11a, Zfp592, Gm44899, Gm44967,
Pde8a, Ramac, Il16, ENSMUSG00000085080, Abhd17c, Rab38, Fzd4, Picalm, 2310010J17Rik, Gm45222, Crebzf, Tmem126b, Dlg2, Gm45201, Ccdc90b, Pcf11, Ddias, Prcp, Fam181b, Rsf1, Aamdc, ENSMUSG00000108405, Acer3, Tsku, Gdpd5,
Pold3, Ppme1, C2cd3, Coa4, Plekhb1, Arap1, ENSMUSG00000110239, Anapc15, Art5, Rhog, Or55b3, Trim34a, Trim30c, Trim30a, Trim30d, Cnga4, Trim3, Taf10, Tpp1, ENSMUSG00000086414, Tmem41b, Zfp143, ENSMUSG00000073867, Tead1, Far1,
ENSMUSG00000109968, Copb1, 4933406I18Rik, Calca, ENSMUSG00000030664, Plekha7, Arl6ip1, B230311B06Rik, Umod, Crym, Mettl9, Otoa, Ndufab1, Lcmt1, Aqp8, Zkscan2, Kdm8, Nsmce1, Il4ra, Gm57854, Kctd13, Kif22, ENSMUSG00000064429, Zfp768, Zfp747,
Zfp629, Fbxl19, Setd1a, Gm49388, Stx4a, Zfp668, Zfp646, Bckdk, Wdr11, Htra1, Cpxm2, Gm15677, Oat, Ptpre, Or13a19, Sirt3, Ifitm6, Gm45299, Pidd1, Mob2, Syt8, Lsp1, Mrpl23, Phlda2, Mrgpre,
Gm45181, Insr, Pex11g, Xab2, Pet100, Timm44, ENSMUSG00000087876, Ccl25, Zfp958, Efnb2, ENSMUSG00000040467, Abhd13, Lig4, Tnfsf13b, Gm32540, ENSMUSG00000096957, Ing1, Sox1, Cul4a, Pcid2, Kbtbd11, Defb10, Defb9, Mrps31, Gm45453,
ENSMUSG00000054822, Adam5, Lsm1, Bag4, Ash2l, 2310008N11Rik, Gm3985, Ppp2cb, Ubxn8, Rbpms, Prag1, Trmt9b, Tusc3, Mtus1, Frg1, Lrp2bp, Ankrd37, Neil3, Hdnr, Gm34099, Sap30, Nek1, Gm45484, Msmo1, Psd3,
Zfp869, Ndufa13, Tssk6, Yjefn3, Sugp1, Mau2, Armc6, Sugp2, Uba52, Gm45546, Rpl18a, ENSMUSG00000077563, Mir7067, Ocel1, ENSMUSG00000110438, ENSMUSG00000110685, Zfp617, Hsh2d, Klf2, Mcm5, ENSMUSG00000099012, Gm45406, Gm45602, Otud4, Inpp4b,
Gm45449, Tecr, Pkn1, Adgre5, D8Ertd738e, Yju2b, Calr, ENSMUSG00000087685, Farsa, Prdx2, Rnaseh2a, Thsd8, Neto2, Mir8109, Adcy7, Brd7, Aktip, ENSMUSG00000110274, Slc6a2, Nudt21, Ogfod1, Cx3cl1, Katnb1, Usb1, Zfp319,
Gm45854, Gm8730, Cmtm3, Terb1, Ciao2b, Cbfb, Matcap1, ENSMUSG00000110611, Zdhhc1, Ripor1, Carmil2, Thap11, Edc4, Mir7074, Slc7a6os, Prmt7, Cdh3, Cdh1, Cyb5b, Wwp2, Txnl4b, Dhx38, Dhodh, Il34, ENSMUSG00000085068,
Glg1, Nudt7, Taf1c, Atp2c2, Map1lc3b, Jph3, Klhdc4, ENSMUSG00000077421, Cpne7, Chmp1a, Spata33, Rhou, Trim67, Tsnax, Ntpcr, Nrp1, Mir1903, Zfp1006, Gm10719, ENSMUSG00000110691, Gria4, Casp1, Gm48640, Dcun1d5, Dync2h1,
Birc2, Birc3, Mtmr2, ENSMUSG00000110493, Zfp317, Zfp266, Fbxl12, Ubl5, Olfm2, Shfl, Cdc37, Dnm2, Swsap1, Prkcsh, Odad3, Ecsit, ENSMUSG00000110759, Gm48901, Opcml, Zbtb44, Barx2, Kcnj5, Kcnj1, Rpusd4, Sir2l1,
Cdon, Ddx25, Pus3, Hyls1, Pate2, Ei24, Gm16096, Nectin1, A030010E16Rik, ENSMUSG00000111283, Gm30373, Usp2, Gm10686, H2ax, ENSMUSG00000105072, Gm48853, Phldb1, Ift46, Mir7086, Il10ra, ENSMUSG00000096202, Zpr1, Gm22659, Gm47160, ENSMUSG00000111117,
Tmprss5, Ttc12, Cryab, Gm47828, Zc3h12c, Gm47957, Acat1, Cul5, Gm16124, Slc35f2, Skic8, Ube2q2, Nrg4, Tmem266, Etfa, Rcn2, Lingo1, Snx33, Man2c1, Man2c1os, Csk, Rps11-ps1, Myo9a, Senp8, ENSMUSG00000111180,
4933433G08Rik, Pias1, ENSMUSG00000094201, Gm6257, Snapc5, Gm24289, ENSMUSG00000095738, Pdcd7, Gm47270, Spg21, Rbpms2, Csnk1g1, Herc1, Rps27l, Rora, Gcnt3, Myo1e, Zfp280d, Gm27253, Tex9, Pigb, Pigbos1, Rsl24d1, Leo1, Hmgcll1,
Gm26903, ENSMUSG00000065037, C920006O11Rik, ENSMUSG00000099016, Hmgn3, Gm29054, Bckdhb, Gm36278, Gm48831, Dop1a, Cep162, Adamts7, Plscr2, Dipk2a, Pls1, Xrn1, ENSMUSG00000097777, Gm50488, Slc25a36, Nmnat3, Faim, Mras, Nck1, Pccb, Gm37260,
Ephb1, Gm47468, Gm29600, ENSMUSG00000085168, Tmem108, Ackr4, Gm28548, Mrpl3, Dcaf1, Manf, ENSMUSG00000090207, Cish, Rassf1, Hyal3, Naa80, Slc38a3, Mon1a, ENSMUSG00000106657, Gm37401, Klhdc8b, Ccdc71, Plxnb1, Map4, Dhx30, Scap,
Kif9, Klhl18, Nradd, Ccdc12, Als2cl, Tmie, Gm10030, Rtp3, Azi2, Cmc1, Gm17399, Myd88, Xylb, Wdr48, Gm2449, Mobp, Rpl14, Ulk4, ENSMUSG00000110863, Cck, Higd1a, ENSMUSG00000111079, Abhd5, Zfp445, 1110059G10Rik,
Kif15, Tmem42, Gm9856, Gm49323, Gm17020, Gm47179, ENSMUSG00000082198, Bcor, Atp6ap2, Gm14636, Rp2, Usp11, Pgrmc1, Rpl39, Upf3b, ENSMUSG00000080942, Zbtb33, Lamp2, Mcts1, Utp14a, Bcorl1, ENSMUSG00000087365, Plac1, AW822252, Slc9a6,
F9, Fmr1, ENSMUSG00000098736, F8a, Haus7, L1cam, Ikbkg, G6pdx, Dkc1, Gm26174, Arhgef9, Yipf6, Igbp1, Pdzd11, Kif4, Taf1, Ogt, Rtl5, Rps4x, Hdac8, ENSMUSG00000098262, ENSMUSG00000098825, ENSMUSG00000099287, Abcb7, Gm7117,
Atrx, Chmp1b2, Tent5d, Brwd3, 2810403D21Rik, Apool, Gm24831, Cenpi, Gla, Hnrnph2, Armcx6, Zmat1, Nxf7, Gprasp1, Armcx5, Rnf128, Rbm41, Tsc22d3, Col4a5, Fam120c, A230072E10Rik, Phf8, Ribc1, Smc1a, Kdm5c,
Ubqln2, Smpx, Map3k15, Rbbp7, Pir, Tceanc
